Phenotype: Cerebral cortical neurodegeneration
Species: Homo sapiens
Database: Human Phenotype Ontology gene annotations
Identifier: HP:0006964
Parent terms: is a Atrophy/Degeneration affecting the cerebrum

Genes with this phenotype in their diseases (1):
- POLG (DNA polymerase gamma, catalytic subunit): mitochondrial DNA depletion syndrome 4a (OMIM:203700)
